Organism: Canis lupus familiaris
Source: Gene Ontology annotations
Aspect: biological process
Evidence codes: IBA biological aspect of ancestor; IEA electronic annotation; ISS sequence or structural similarity

Genes annotated directly (3):
- PABIR3: involved in, IBA
- HSPA1A (heat shock protein 70): involved in, IBA
- CLU (clusterin): involved in, IBA; IEA; ISS

Genes annotated directly: involved in, IEA (31):
- CBFA2T3 (CBFA2/RUNX1 partner transcriptional co-repressor 3)
- DDRGK1 (DDRGK domain containing 1)
- DNAJB2 (DnaJ heat shock protein family (Hsp40) member B2)
- DVL1 (dishevelled segment polarity protein 1)
- FBXO22 (F-box protein 22)
- FBXW8 (F-box and WD repeat domain containing 8)
- GABARAP (GABA type A receptor-associated protein)
- HAMP (hepcidin antimicrobial peptide)
- LRRK2 (leucine rich repeat kinase 2)
- NKD2 (NKD inhibitor of WNT signaling pathway 2)
- NOP53 (NOP53 ribosome biogenesis factor)
- NUB1 (negative regulator of ubiquitin like proteins 1)
- PAQR3 (progestin and adipoQ receptor family member 3)
- PLK1 (polo like kinase 1)
- PLK3 (polo like kinase 3)
- PRICKLE1 (prickle planar cell polarity protein 1)
- PRKN (parkin RBR E3 ubiquitin protein ligase)
- PSEN1 (presenilin 1)
- PSMD10 (proteasome 26S subunit, non-ATPase 10)
- RAD23A (RAD23 homolog A, nucleotide excision repair protein)
- RNF180 (ring finger protein 180)
- SH3RF1 (SH3 domain containing ring finger 1)
- SH3RF2 (SH3 domain containing ring finger 2)
- SH3RF3 (SH3 domain containing ring finger 3)
- SIRT6 (sirtuin 6)
- SOCS4 (suppressor of cytokine signaling 4)
- SOCS5 (suppressor of cytokine signaling 5)
- STUB1 (STIP1 homology and U-box containing protein 1)
- USP5 (ubiquitin specific peptidase 5)
- VCP (valosin containing protein)
- ZER1 (zyg-11 related cell cycle regulator)

Genes annotated directly: involved in, IBA; IEA (8):
- AXIN1 (axin 1)
- AXIN2 (axin 2)
- DET1 (DET1 partner of COP1 E3 ubiquitin ligase)
- GSK3A (glycogen synthase kinase 3 alpha)
- GSK3B (glycogen synthase kinase 3 beta)
- TRIB1 (tribbles pseudokinase 1)
- TRIB2 (tribbles pseudokinase 2)
- TRIB3 (tribbles pseudokinase 3)

Further genes annotated to more specific terms (5):
CCDC6 CDC20 CDC20B FZR1 MTOR

GO term: positive regulation of proteasomal ubiquitin-dependent protein catabolic process
Any process that activates or increases the frequency, rate or extent of the breakdown of a protein or peptide by hydrolysis of its peptide bonds, initiated by the covalent attachment of ubiquitin, and mediated by the proteasome.
Identifier: GO:0032436
Synonyms: up regulation of proteasomal ubiquitin-dependent protein catabolic process; up-regulation of proteasomal ubiquitin-dependent protein catabolic process; upregulation of proteasomal ubiquitin-dependent protein catabolic process
Parent terms: is a regulation of proteasomal ubiquitin-dependent protein catabolic process; is a positive regulation of proteasomal protein catabolic process; is a positive regulation of ubiquitin-dependent protein catabolic process
Regulates: positively regulates proteasome-mediated ubiquitin-dependent protein catabolic process
Child terms with annotated genes: positive regulation of SCF-dependent proteasomal ubiquitin-dependent catabolic process (2); positive regulation of anaphase-promoting complex-dependent catabolic process (3)
